Gene group: Guided entry of tail-anchored proteins associated factors
Species: Homo sapiens
Database: HGNC gene groups
Description: The GET (guided entry of tail-anchored proteins)/TRC (transmembrane recognition complex) pathway for tail-anchored protein targeting to the endoplasmic reticulum (ER) has been characterized in detail in yeast and is thought to function similarly in mammals. References: PMID:22951232, PMID:30173121, PMID:24392163.
Identifier: HGNC group 1915
Child terms with annotated genes: Guided entry of tail-anchored proteins complex subunits (GET) (3); GET4-GET5 transmembrane domain recognition complex subunits (5)

Guided entry of tail-anchored proteins complex subunits (GET) (3):
- GET1 (guided entry of tail-anchored proteins factor 1)
- GET3 (guided entry of tail-anchored proteins factor 3, ATPase)
- CAMLG (calcium modulating ligand)

GET4-GET5 transmembrane domain recognition complex subunits (5):
- SGTA (small glutamine rich tetratricopeptide repeat co-chaperone alpha)
- UBL4A (ubiquitin like 4A)
- GET3 (guided entry of tail-anchored proteins factor 3, ATPase)
- BAG6 (BAG cochaperone 6)
- GET4 (guided entry of tail-anchored proteins factor 4)
